Organism: Homo sapiens
Source: Probes & Drugs

Targets (15):
- TUBA1A (tubulin alpha 1a): stabiliser; drug target
- TUBA1B (tubulin alpha 1b): stabiliser; drug target
- TUBA1C (tubulin alpha 1c): stabiliser; drug target
- TUBA3C (tubulin alpha 3c): stabiliser; drug target
- TUBA3E (tubulin alpha 3e): stabiliser; drug target
- TUBA4A (tubulin alpha 4a): stabiliser; drug target
- TUBB (tubulin beta class I): stabiliser; drug target
- TUBB1 (tubulin beta 1 class VI): stabiliser; drug target
- TUBB2A (tubulin beta 2A class IIa): stabiliser; drug target
- TUBB2B (tubulin beta 2B class IIb): stabiliser; drug target
- TUBB3 (tubulin beta 3 class III): stabiliser; drug target
- TUBB4A (tubulin beta 4A class IVa): stabiliser; drug target
- TUBB4B (tubulin beta 4B class IVb): stabiliser; drug target
- TUBB6 (tubulin beta 6 class V): stabiliser; drug target
- TUBB8 (tubulin beta 8 class VIII): stabiliser; drug target

Compound: Paclitaxel docosahexaenoic acid
